Organism: Sus scrofa
Source: Gene Ontology annotations
Aspect: molecular function
Evidence codes: IEA electronic annotation; ISS sequence or structural similarity

Genes annotated directly: enables, IEA (45):
- A0A287A0G8
- A0A5G2QJ65
- A0A5G2QRS4
- A0A5G2QVR3
- A0A5G2QYA5
- A0A5G2R5Q3
- A0A5G2R788
- A0A5G2RD02
- A0A5G2RLT5
- A0A8W4F6J9
- A0A8W4F6M0
- A0A8W4F7F2
- A0A8W4FAP3
- A0A8W4FBK5
- A0A8W4FDG2
- A0A8W4FG25
- A0A8W4FG58
- A0A8W4FH15
- A0A8W4FHZ5
- A0A8W4FLX7
- A0A8W4FN76
- A0A8W4FNM0
- A0A8W4FNM3
- A0A8W4FP87
- A0A8W4FPC2
- APEX1 (apurinic/apyrimidinic endodeoxyribonuclease 1)
- APEX2 (apurinic/apyrimidinic endodeoxyribonuclease 2)
- ASTE1 (asteroid homolog 1)
- DFFB (DNA fragmentation factor subunit beta)
- DNA2
- DNASE1L3 (deoxyribonuclease 1L3)
- ERCC5 (ERCC excision repair 5, endonuclease)
- EXO1 (exonuclease 1)
- F8S321
- FAN1
- FEN1 (flap structure-specific endonuclease 1)
- GEN1 (GEN1 Holliday junction 5' flap endonuclease)
- GIN1 (gypsy retrotransposon integrase 1)
- MRE11
- NYNRIN (NYN domain and retroviral integrase containing)
- PLSCR1 (phospholipid scramblase 1)
- RNASEH1 (ribonuclease H1)
- SCAND3 (SCAN domain containing 3)
- SND1
- USB1 (U6 snRNA biogenesis phosphodiesterase 1)

Shown not to apply (1):
- NME2 (NME/NM23 nucleoside diphosphate kinase 2): enables, ISS

Further genes annotated to more specific terms (163):
A0A287A5G4, A0A8W4FMS6, AEN, AGO2, ALKBH1, ANG, ANKLE1, ANKZF1, APLF, BIVM, CNOT1, CNOT6, CNOT6L, CNOT7, CNOT8, CPSF3, DBR1, DCLRE1A, DCLRE1B, DCLRE1C, DCP2, DICER1, DIS3, DIS3L, DIS3L2,
DNASE1, DNASE1L1, DNASE1L2, DNASE2, DNASE2B, DROSHA, ELAC1, ELAC2, EME1, EME2, ENDOG, ENDOU, ENDOV, ENPP1, ENPP2, ENPP3, ERCC1, ERCC4, ERI1, ERI2, ERI3, ERN1, ERN2, EXD1, EXD2,
EXD3, EXO5, EXOG, EXOSC10, FASTKD5, HELZ2, HMGA2, INTS11, ISG20, ISG20L2, KHNYN, LACTB2, LAS1L, LOC100626020, LOC102163838, MARF1, MBLAC1, MEIOB, MGME1, MLH1, MRPL44, MUS81, MYG1, N4BP1, N4BP2,
NEIL1, NEIL2, NEIL3, NME1, NME5, NME7, NME8, NOB1, NOCT, NTHL1, NUDT12, NUDT16, P15466, PAN2, PAN3, PARN, PDE12, PIWIL1, PIWIL2, PIWIL3, PLD3, PLD4, PLD6, PMS1, PMS2,
PNLDC1, PNPT1, POLB, POLD1, POLE, POLG, POP1, POP4, POP5, POP7, PRORP, RAD50, RAD51C, RAD9A, RAG1, RBBP8, REXO1, REXO2, REXO4, REXO5, RNASE1, RNASE2, RNASE4, RNASE6, RNASEH2A,
RNASEK, RNASEL, RNASET2, RNase_MRP, RPP21, RPP25, RPP30, RPP38, RPS3, SAMHD1, SLFN14, SLX1A, SMG6, SUPV3L1, Sus scrofa (pig) Nuclear RNase P (ENSSSCG00000020439.2), Sus scrofa (pig) Nuclear RNase P (ENSSSCG00000021726.3), Sus scrofa (pig) Nuclear RNase P (multiple genes), SWT1, TATDN1, TOE1, TREX1, TRIR, TSEN2, TSEN34, TSNAX,
UCHL3, WRN, XRCC1, XRCC3, XRCC5, XRCC6, XRN1, XRN2, YBEY, ZC3H12B, ZC3H12C, ZC3H12D, ZRANB3

GO term: nuclease activity
Catalysis of the cleavage of ester linkages within nucleic acids.
Identifier: GO:0004518
Parent terms: is a catalytic activity, acting on a nucleic acid
Child terms with annotated genes: endonuclease activity (129); exonuclease activity (92); DNA nuclease activity (95); RNA nuclease activity (106)
